# regulation of DNA double-strand break processing

Organism: Rattus norvegicus
Source: Gene Ontology annotations
Aspect: biological process
Evidence codes: IEA electronic annotation; ISO sequence orthology

Any process that modulates the frequency, rate or extent of DNA double-strand break processing.

Genes annotated directly (1):
- Helb (DNA helicase B): involved in, IEA; ISO

Identifier: GO:1903775
Parent terms: is a regulation of DNA metabolic process
Regulates: regulates DNA double-strand break processing
